Organism: Mus musculus
Source: miEAA, miRPathDB GO Biological process mature

microRNAs (1):
- mmu-miR-3078-5p

microRNA set: negative regulation of hemopoiesis
